Organism: Macaca mulatta
Source: Gene Ontology annotations
Aspect: molecular function
Evidence codes: IEA electronic annotation

Genes annotated directly (2):
- UPP1: enables, IEA
- UPP2: enables, IEA

GO term: deoxyuridine phosphorylase activity
Catalysis of the reaction: 2'-deoxyuridine + phosphate = 2-deoxy-alpha-D-ribose 1-phosphate + uracil.
Identifier: GO:0047847
Parent terms: is a pyrimidine-nucleoside phosphorylase activity
